ATPase-coupled monoatomic cation transmembrane transporter activity
Homo sapiens, Gene Ontology annotations

Enables the transfer of a solute or solutes from one side of a membrane to the other according to the reaction: ATP + H2O + cation(out) = ADP + phosphate + cation(in).

Identifier: GO:0019829
Synonyms: ATP-dependent cation transmembrane transporter activity; cation-transporting ATPase activity
Parent terms: is a monoatomic cation transmembrane transporter activity; is a active monoatomic ion transmembrane transporter activity; is a ATPase-coupled transmembrane transporter activity
Child terms with annotated genes: P-type calcium transporter activity (9); P-type proton-exporting transporter activity (3); P-type sodium transporter activity (6); P-type potassium transmembrane transporter activity (8); ABC-type manganese transporter activity (1); P-type magnesium transporter activity (1); P-type divalent copper transporter activity (1); proton-transporting ATPase activity, rotational mechanism (24); P-type monovalent copper transporter activity (2); P-type manganese transporter activity (2)
Aspect: molecular function
Evidence codes: IDA direct assay; IEA electronic annotation; IGI genetic interaction; ISS sequence or structural similarity; NAS non-traceable author statement; TAS traceable author statement

Genes annotated directly (13):
- ATP13A4 (ATPase 13A4): enables, TAS; IEA
- KCNJ8 (potassium inwardly rectifying channel subfamily J member 8): enables, ISS (has input rubidium(1+)); IEA
- ATP13A3 (ATPase 13A3): enables, IEA
- ATP7A (ATPase copper transporting alpha): enables, IEA
- ATP13A2 (ATPase cation transporting 13A2): enables, TAS; IEA
- ATP7B (ATPase copper transporting beta): enables, IEA
- ATP1A2 (ATPase Na+/K+ transporting subunit alpha 2): enables, IDA (occurs in plasma membrane) PMID:19372756; IGI with ATP1B1 (occurs in plasma membrane) PMID:20100892; IEA
- ATP13A5 (ATPase 13A5): enables, TAS; IEA
- ABCC8 (ATP binding cassette subfamily C member 8): enables, IDA PMID:26181369; ISS (has input rubidium(1+))
- ATP8A1 (ATPase phospholipid transporting 8A1): enables, NAS PMID:10198212
- KCNJ11 (potassium inwardly rectifying channel subfamily J member 11): enables, ISS (has input rubidium(1+))
- ABCC9 (ATP binding cassette subfamily C member 9): enables, ISS (has input rubidium(1+))
- ATP1A4 (ATPase Na+/K+ transporting subunit alpha 4): enables, IGI with ATP1B1, ATP1B3 (occurs in sperm) PMID:16861705

Complexes and other annotated entities (2):
- Inward rectifying potassium channel complex, Kir6.2-SUR2A: enables, ISS (has input rubidium(1+))
- MITOK-MITOSUR mitochondrial potassium channel complex: enables, IDA PMID:31435016

Further genes annotated to more specific terms (41):
- ATP12A (ATPase H+/K+ transporting non-gastric alpha2 subunit)
- ATP13A1 (ATPase 13A1)
- ATP1A1 (ATPase Na+/K+ transporting subunit alpha 1)
- ATP1A3 (ATPase Na+/K+ transporting subunit alpha 3)
- ATP1B1 (ATPase Na+/K+ transporting subunit beta 1)
- ATP2A1 (ATPase sarcoplasmic/endoplasmic reticulum Ca2+ transporting 1)
- ATP2A2 (ATPase sarcoplasmic/endoplasmic reticulum Ca2+ transporting 2)
- ATP2A3 (ATPase sarcoplasmic/endoplasmic reticulum Ca2+ transporting 3)
- ATP2B1 (ATPase plasma membrane Ca2+ transporting 1)
- ATP2B2 (ATPase plasma membrane Ca2+ transporting 2)
- ATP2B3 (ATPase plasma membrane Ca2+ transporting 3)
- ATP2B4 (ATPase plasma membrane Ca2+ transporting 4)
- ATP2C1 (ATPase secretory pathway Ca2+ transporting 1)
- ATP2C2 (ATPase secretory pathway Ca2+ transporting 2)
- ATP4A (ATPase H+/K+ transporting subunit alpha)
- ATP4B (ATPase H+/K+ transporting subunit beta)
- ATP5F1B (ATP synthase F1 subunit beta)
- ATP6V0A1 (ATPase H+ transporting V0 subunit a1)
- ATP6V0A2 (ATPase H+ transporting V0 subunit a2)
- ATP6V0A4 (ATPase H+ transporting V0 subunit a4)
- ATP6V0B (ATPase H+ transporting V0 subunit b)
- ATP6V0C (ATPase H+ transporting V0 subunit c)
- ATP6V0D1 (ATPase H+ transporting V0 subunit d1)
- ATP6V0D2 (ATPase H+ transporting V0 subunit d2)
- ATP6V0E1 (ATPase H+ transporting V0 subunit e1)
- ATP6V0E2 (ATPase H+ transporting V0 subunit e2)
- ATP6V1A (ATPase H+ transporting V1 subunit A)
- ATP6V1B1 (ATPase H+ transporting V1 subunit B1)
- ATP6V1B2 (ATPase H+ transporting V1 subunit B2)
- ATP6V1C1 (ATPase H+ transporting V1 subunit C1)
- ATP6V1C2 (ATPase H+ transporting V1 subunit C2)
- ATP6V1D (ATPase H+ transporting V1 subunit D)
- ATP6V1E1 (ATPase H+ transporting V1 subunit E1)
- ATP6V1E2 (ATPase H+ transporting V1 subunit E2)
- ATP6V1F (ATPase H+ transporting V1 subunit F)
- ATP6V1G1 (ATPase H+ transporting V1 subunit G1)
- ATP6V1G2 (ATPase H+ transporting V1 subunit G2)
- ATP6V1G3 (ATPase H+ transporting V1 subunit G3)
- ATP6V1H (ATPase H+ transporting V1 subunit H)
- TCIRG1 (T cell immune regulator 1, ATPase H+ transporting V0 subunit a3)
- TMEM94 (transmembrane protein 94)
